Relations of Homo sapiens TMEM97 in curated interaction databases, through Pathway Commons

TMEM97 interacts with APP (IntAct/BioGRID) [PMID 21832049, 25959826]; AQP12B (IntAct/BioGRID) [PMID 32296183]; AQP2 (IntAct/BioGRID) [PMID 32296183]; AQP6 (IntAct/BioGRID) [PMID 32296183]; ARL13B (IntAct/BioGRID) [PMID 32296183]; ASZ1 (IntAct/BioGRID) [PMID 32296183]; ATP2A1 (BioGRID) [PMID 33961781]; ATP6AP2 (IntAct/BioGRID) [PMID 32296183]; BCL2L13 (IntAct/BioGRID) [PMID 32296183]; BIK (IntAct/BioGRID) [PMID 32296183]; C5AR2 (IntAct/BioGRID) [PMID 28514442]; CD53 (IntAct/BioGRID) [PMID 32296183]; CD74 (IntAct/BioGRID) [PMID 32296183]; CD81 (IntAct) [PMID 32900848]; CFTR (IntAct) [PMID 36012204]; CGRRF1 (IntAct/BioGRID) [PMID 32296183]; CIT (BioGRID) [PMID 31586073]; CLDN7 (IntAct/BioGRID) [PMID 32296183]; CLPP (BioGRID) [PMID 32628020]; CLSTN3 (IntAct/BioGRID) [PMID 32296183]; CPLX4 (IntAct/BioGRID) [PMID 32296183]; DUSP1 (BioGRID) [PMID 27432908]; DUSP6 (BioGRID) [PMID 27432908]; DUSP9 (BioGRID) [PMID 27432908]; EBP (IntAct/BioGRID) [PMID 32296183].
TMEM97 interacts with EGFR (BioGRID) [PMID 24797263]; ELAVL1 (BioGRID) [PMID 19322201]; ERGIC3 (IntAct/BioGRID) [PMID 32296183]; FAM209A (IntAct/BioGRID) [PMID 32296183]; FFAR2 (IntAct/BioGRID) [PMID 32296183]; FKBP7 (IntAct/BioGRID) [PMID 32296183]; FRMD3 (IntAct/BioGRID) [PMID 32296183]; FXYD3 (IntAct/BioGRID) [PMID 32296183]; GJB3 (IntAct/BioGRID) [PMID 32296183]; GJB5 (IntAct/BioGRID) [PMID 32296183]; GPR152 (IntAct/BioGRID) [PMID 32296183]; GPR37L1 (IntAct/BioGRID) [PMID 32296183]; GPX8 (IntAct/BioGRID) [PMID 32296183]; GUK1 (IntAct/BioGRID) [PMID 26186194, 28514442, 33961781]; HDLBP (BioGRID) [PMID 36244648]; HLA-DRA (IntAct/BioGRID) [PMID 26186194, 28514442]; HSD17B13 (IntAct/BioGRID) [PMID 32296183]; IFNGR2 (IntAct/BioGRID) [PMID 32296183]; KCNK3 (IntAct) [PMID 36012204]; KIR2DL3 (IntAct/BioGRID) [PMID 32296183]; KLRK1 (BioGRID) [PMID 33961781]; KRAS (BioGRID) [PMID 30639242]; LAMP2 (BioGRID) [PMID 34079125]; LAMP3 (BioGRID) [PMID 34079125]; LEUTX (IntAct/BioGRID) [PMID 32296183].
TMEM97 interacts with LHFPL5 (IntAct/BioGRID) [PMID 32296183]; LIME1 (IntAct/BioGRID) [PMID 32296183]; LRRC59 (IntAct/BioGRID) [PMID 32296183]; LRRK2 (IntAct) [PMID 31046837]; MADCAM1 (IntAct/BioGRID) [PMID 28514442, 33961781]; MFF (IntAct/BioGRID) [PMID 32296183]; MRM1 (IntAct/BioGRID) [PMID 32296183]; MTIF3 (IntAct/BioGRID) [PMID 32296183]; MUC1 (IntAct/BioGRID) [PMID 32296183]; NAP1L5 (BioGRID) [PMID 33961781]; NDUFAF1 (IntAct/BioGRID) [PMID 32296183]; NDUFAF2 (IntAct/BioGRID) [PMID 32296183]; NEMP1 (IntAct/BioGRID) [PMID 32296183]; NUP155 (BioGRID) [PMID 34079125]; PANX1 (BioGRID) [PMID 34079125]; PCDHGC4 (BioGRID) [PMID 33961781]; PDCD1LG2 (IntAct/BioGRID) [PMID 32296183]; PDZK1IP1 (IntAct/BioGRID) [PMID 32296183]; PLP1 (IntAct/BioGRID) [PMID 32296183]; PSCA (BioGRID) [PMID 32296183]; RAF1 (BioGRID) [PMID 36244648]; REEP1 (IntAct/BioGRID) [PMID 32296183]; REEP5 (BioGRID) [PMID 34079125]; RHCG (IntAct/BioGRID) [PMID 32296183]; RNF170 (IntAct/BioGRID) [PMID 32296183].
TMEM97 interacts with RNF4 (BioGRID) [PMID 29180619]; RPN1 (BioGRID) [PMID 34079125]; RPS6KA1 (BioGRID) [PMID 31678930]; SAR1A (IntAct/BioGRID) [PMID 32296183]; SGPL1 (IntAct/BioGRID) [PMID 32296183]; SLC14A1 (IntAct/BioGRID) [PMID 32296183]; SLC14A2 (IntAct/BioGRID) [PMID 32296183]; SPINT1 (IntAct/BioGRID) [PMID 32296183]; SSMEM1 (IntAct/BioGRID) [PMID 32296183]; STXBP3 (IntAct/BioGRID) [PMID 26186194, 28514442, 33961781]; TM2D2 (IntAct/BioGRID) [PMID 28514442, 33961781]; TMEM106C (IntAct/BioGRID) [PMID 32296183]; TMEM14B (IntAct/BioGRID) [PMID 32296183]; TMEM45B (IntAct/BioGRID) [PMID 32296183]; TMEM52B (IntAct/BioGRID) [PMID 32296183]; TMEM79 (IntAct/BioGRID) [PMID 32296183]; TMEM9 (BioGRID) [PMID 33961781]; TMX2 (IntAct/BioGRID) [PMID 32296183]; TRIM67 (BioGRID) [PMID 36215168]; VIPR1 (IntAct/BioGRID) [PMID 28514442]; VSIR (IntAct/BioGRID) [PMID 32296183].